Gene list: increased susceptibility to Riboviria infection induced morbidity/mortality
Species: Mus musculus (genes given as human orthologs)
Database: Harmonizome dataset MGI Mouse Phenotype Associations 2023
Description: increased likelihood that an organism will display the expected moribund state caused by a Riboviria iinfection or from components of or toxins produced by a virus from this Realm (Medical Subject Headings)
Set type: phenotype
Association: gene-phenotype associations from phenotyping studies of knockout mice
Measurement: association by various assays depending on phenotype

Genes (10):
- DDX60 (DExD/H-box helicase 60)
- IFIT1B (interferon induced protein with tetratricopeptide repeats 1B)
- NLRP9 (NLR family pyrin domain containing 9)
- IFNGR1 (interferon gamma receptor 1)
- TYK2 (tyrosine kinase 2)
- SFN (stratifin)
- PRF1 (perforin 1)
- IFIT2 (interferon induced protein with tetratricopeptide repeats 2)
- GSDMD (gasdermin D)
- NLRP6 (NLR family pyrin domain containing 6)
